GO term: retrograde axonal transport of mitochondrion
Species: Canis lupus familiaris
Database: Gene Ontology annotations
Description: The directed movement of mitochondria along microtubules in axons towards the cell body and away from the presynapse.
Identifier: GO:0098958
Synonyms: retrograde axon transport of mitochondria
Parent terms: is a retrograde axonal transport; is a axonal transport of mitochondrion
Aspect: biological process
Evidence codes: IBA biological aspect of ancestor

Genes annotated directly (1):
- ACTR10 (actin related protein 10): involved in, IBA
